Female infertility
Homo sapiens, DisGeNET, curated associations

UMLS: C0021361
Class: Pathologic Function

Associated genes (28):
- CYP19A1 (cytochrome P450 family 19 subfamily A member 1): score 0.40; CTD; 1 papers
- AR (androgen receptor): score 0.30; CTD; 1 papers
- BMAL1 (basic helix-loop-helix ARNT like 1): score 0.30; CTD; 1 papers
- CEBPA (CCAAT enhancer binding protein alpha): score 0.30; CTD; 1 papers
- CEBPB (CCAAT enhancer binding protein beta): score 0.30; CTD; 1 papers
- CCN2 (cellular communication network factor 2): score 0.30; CTD; 1 papers
- CYP17A1 (cytochrome P450 family 17 subfamily A member 1): score 0.30; CTD; 1 papers
- DHFR (dihydrofolate reductase): score 0.30; CTD; 1 papers
- ESR1 (estrogen receptor 1): score 0.30; CTD; 1 papers
- ESR2 (estrogen receptor 2): score 0.30; CTD; 1 papers
- FSHB (follicle stimulating hormone subunit beta): score 0.30; CTD; 1 papers
- NR5A2 (nuclear receptor subfamily 5 group A member 2): score 0.30; CTD; 1 papers
- LEP (leptin): score 0.30; CTD; 1 papers
- LEPR (leptin receptor): score 0.30; CTD; 1 papers
- LHB (luteinizing hormone subunit beta): score 0.30; CTD; 1 papers
- LIF (LIF interleukin 6 family cytokine): score 0.30; CTD; 1 papers
- MTHFR (methylenetetrahydrofolate reductase): score 0.30; CTD; 1 papers
- PAPPA (pappalysin 1): score 0.30; CTD; 1 papers
- MAPK1 (mitogen-activated protein kinase 1): score 0.30; CTD; 1 papers
- MAPK3 (mitogen-activated protein kinase 3): score 0.30; CTD; 1 papers
- PRL (prolactin): score 0.30; CTD; 1 papers
- SMO (smoothened, frizzled class receptor): score 0.30; CTD; 1 papers
- NR2F2 (nuclear receptor subfamily 2 group F member 2): score 0.30; CTD; 1 papers
- TP53 (tumor protein p53): score 0.30; CTD; 1 papers
- NR1I2 (nuclear receptor subfamily 1 group I member 2): score 0.30; CTD; 1 papers
- CACNA2D2 (calcium voltage-gated channel auxiliary subunit alpha2delta 2): score 0.30; CTD; 1 papers
- ADIPOR1 (adiponectin receptor 1): score 0.30; CTD; 1 papers
- ADIPOR2 (adiponectin receptor 2): score 0.30; CTD; 1 papers
